combined oxidative phosphorylation deficiency 57
Homo sapiens, GenCC gene-disease validity submissions

Identifier: MONDO:0859337

Genes (1):
- CRLS1 (cardiolipin synthase 1): limited (autosomal recessive, Ambry Genetics); strong (autosomal recessive, Labcorp Genetics (formerly Invitae)) PMID:35147173; limited (autosomal recessive, G2P) PMID:35147173
